Csda (Y box protein 3)
Mus musculus, RegNetwork

Targets (6):
- Cdk4 (cyclin dependent kinase 4)
- Cdk5 (cyclin dependent kinase 5)
- Hoxa2 (homeobox A2)
- LOC640611
- Prmt1 (protein arginine N-methyltransferase 1)
- Tjp1 (tight junction protein 1)
